septin complex
Macaca mulatta, Gene Ontology annotations

A protein complex containing septins. Typically, these complexes contain multiple septins and are oligomeric.

Identifier: GO:0031105
Parent terms: is a protein-containing complex; part of cell cortex; part of septin cytoskeleton
Aspect: cellular component
Evidence codes: IBA biological aspect of ancestor; IEA electronic annotation

Genes annotated directly (3):
- SEPTIN11 (septin 11): part of, IEA
- SEPTIN2 (septin 2): part of, IEA
- SEPTIN6 (septin 6): part of, IEA

Genes annotated directly: part of, IEA; IBA (5):
SEPTIN3 SEPTIN4 SEPTIN8 SEPTIN9 TBC1D10B

Genes annotated directly: part of, IBA; IEA (5):
- SEPTIN5 (septin 5)
- SEPTIN12 (septin 12)
- SEPTIN7 (septin 7)
- SEPTIN14 (septin 14)
- SEPTIN10 (septin 10)
